Organism: Homo sapiens
Source: DGIdb

Targets (30):
- BAZ2B (bromodomain adjacent to zinc finger domain 2B): DTC
- BRD2 (bromodomain containing 2): DTC
- BRD3 (bromodomain containing 3): DTC
- BRD4 (bromodomain containing 4): DTC
- BRDT (bromodomain testis associated): DTC
- CREBBP (CREB binding lysine acetyltransferase): DTC
- CYP3A4 (cytochrome P450 family 3 subfamily A member 4): PharmGKB
- CYP3A5 (cytochrome P450 family 3 subfamily A member 5): PharmGKB
- GABRA1 (gamma-aminobutyric acid type A receptor subunit alpha1): modulator, positive modulator; ChEMBL, GuideToPharmacology, TEND, TdgClinicalTrial
- GABRA2 (gamma-aminobutyric acid type A receptor subunit alpha2): modulator, positive modulator; ChEMBL, GuideToPharmacology, TEND, TdgClinicalTrial
- GABRA3 (gamma-aminobutyric acid type A receptor subunit alpha3): modulator, positive modulator; ChEMBL, GuideToPharmacology, TEND, TdgClinicalTrial
- GABRA4 (gamma-aminobutyric acid type A receptor subunit alpha4): positive modulator; ChEMBL, TEND, TdgClinicalTrial
- GABRA5 (gamma-aminobutyric acid type A receptor subunit alpha5): modulator, positive modulator; ChEMBL, GuideToPharmacology, TEND, TdgClinicalTrial
- GABRA6 (gamma-aminobutyric acid type A receptor subunit alpha6): positive modulator; ChEMBL, TEND, TdgClinicalTrial
- GABRB1 (gamma-aminobutyric acid type A receptor subunit beta1): positive modulator; ChEMBL, TEND, TdgClinicalTrial
- GABRB2 (gamma-aminobutyric acid type A receptor subunit beta2): positive modulator; ChEMBL, TEND, TdgClinicalTrial
- GABRB3 (gamma-aminobutyric acid type A receptor subunit beta3): positive modulator; ChEMBL, TEND, TdgClinicalTrial
- GABRD (gamma-aminobutyric acid type A receptor subunit delta): positive modulator; ChEMBL, TEND, TdgClinicalTrial
- GABRE (gamma-aminobutyric acid type A receptor subunit epsilon): positive modulator; ChEMBL, TEND, TdgClinicalTrial
- GABRG1 (gamma-aminobutyric acid type A receptor subunit gamma1): positive modulator; ChEMBL, TEND, TdgClinicalTrial
- GABRG2 (gamma-aminobutyric acid type A receptor subunit gamma2): positive modulator; ChEMBL, TEND, TdgClinicalTrial
- GABRG3 (gamma-aminobutyric acid type A receptor subunit gamma3): positive modulator; ChEMBL, TEND, TdgClinicalTrial
- GABRP (gamma-aminobutyric acid type A receptor subunit pi): positive modulator; ChEMBL, TEND, TdgClinicalTrial
- GABRQ (gamma-aminobutyric acid type A receptor subunit theta): positive modulator; ChEMBL, TEND, TdgClinicalTrial
- GABRR1 (gamma-aminobutyric acid type A receptor subunit rho1): TEND, TdgClinicalTrial
- GABRR2 (gamma-aminobutyric acid type A receptor subunit rho2): TEND, TdgClinicalTrial
- GABRR3 (gamma-aminobutyric acid type A receptor subunit rho3): TEND, TdgClinicalTrial
- KAT2B (lysine acetyltransferase 2B): DTC
- PBRM1 (polybromo 1): DTC
- TSPO (translocator protein): TEND, TTD

Compound: TRIAZOLAM
